Organism: Rattus norvegicus
Source: miEAA, GO Annotations indirect mature

microRNAs (1):
rno-miR-107-3p

microRNA set: FAR/SIN/STRIPAK complex (GO:0090443)
